Organism: Homo sapiens
Source: DisGeNET, all sources
Class: Mental or Behavioral Dysfunction

Score below 0.1, mostly text-mined (6):
ELK3, EBPL, AMY1A, AMY1B, AMY1C, LPP

Disease: Hypervigilance
UMLS: C0235013
